Organism: Danio rerio
Source: FishEnrichr library GO Biological Process 2018
Set type: genes annotated to a Gene Ontology biological process

Genes (31):
pmaip1 ccni ccng1 ccnb2 ccng2 wnt4b ccnd1 ccne2 si:ch211-132b12 ccna1 ccna2 ccnd3 mcl1b ccnjl ube2ib pdcd2 fbxo43 ccnb3 mcl1a ccnb1 fbxo5 ccnj ccnd2b si:ch211-152f23 ewsr1a
bora ccnf ccnd2a ccne1 ccno ccni2

Gene list: regulation of nuclear division (GO:0051783)
